GO term: vesicle membrane
Species: Danio rerio
Database: Gene Ontology annotations
Description: The lipid bilayer surrounding any membrane-bounded vesicle in the cell.
Identifier: GO:0012506
Parent terms: is a organelle membrane; part of vesicle
Child terms with annotated genes: cytoplasmic vesicle membrane (447)
Aspect: cellular component
Further genes annotated only to more specific terms: 446
Evidence codes: IBA biological aspect of ancestor; IEA electronic annotation

Genes annotated directly (2):
- anxa11a (annexin A11a): is active in, IBA
- atp13a3 (ATPase 13A3): located in, IEA
